abnormal development of tail
Xenopus tropicalis, Xenbase phenotype annotations

An abnormal development of the tail.

Identifier: XPO:0131892

Genes whose perturbation gives this phenotype (2):
- tbx6 (T-box 6): morpholino injection PMID:17112317
- smad10 (SMAD family member 10): morpholino injection PMID:17112317
